EFNA3 (Homo sapiens): relations recorded in MSigDB transcription factor motif sets

EFNA3 has its expression controlled by ESR1; ITGAL; RORA; SP1; TFCP2; TFDP1.